Organism: Drosophila melanogaster
Source: Alliance of Genome Resources curated wild-type expression

Genes expressed here (5):
- CG10300 (uncharacterized protein): (embryonic stage 11, RNA in situ); (embryonic stage 12, RNA in situ)
- CG8562 (uncharacterized protein): (embryonic stage 11, RNA in situ); (embryonic stage 12, RNA in situ)
- laza (lazaro): (embryonic stage 12, RNA in situ); (embryonic stage 11, RNA in situ)
- Lis-1 (Lissencephaly-1): (embryonic stage 12, RNA in situ); (embryonic stage 11, RNA in situ)
- SREBP (Sterol regulatory element binding protein): (embryonic stage 12, RNA in situ); (embryonic stage 11, RNA in situ)

Further genes annotated to more specific terms (1):
Pdp1

Structure: midgut interstitial cell primordium
Primordium of the midgut interstitial cells. This becomes distinct from the posterior midgut inclusive primordium during stage 11, when its cells delaminate from the tip of the posterior midgut primordium and move postero-ventrally to form a ventral plate of basophilic cells (interstitial cell precursors) wedged between the extending lobes of the posterior midgut primordium. This primordium disappears when its cells intercalate back into the midgut epithelium towards the end of stage 14.
Identifier: FBbt:00005452
Parent terms: is a embryonic/larval midgut primordium; is a posterior endoderm derivative; part of late extended germ band embryo
Child terms with annotated genes: interstitial cell precursor (1)
